Factor: DMTF1 (cyclin D binding myb like transcription factor 1)
Organism: Homo sapiens
Source: ChIP-Atlas target genes
Method: ChIP-seq peaks within 1 kb of the transcription start site, averaged over public experiments; at most 1,000 genes are listed

Genes ranked by mean peak score (624):
NPAS4, IQSEC3, UNK, RPS20, XKR7, MTRNR2L2, ZNF655, HNRNPC, ZNF567, NOL11, SMAD5, EIPR1, MTRNR2L8, SEC24C, CRY1, VPS29, RAD9B, POLR3B, LATS1, HTR5A, SMAD4, ATP5MC3, FARSB, SUGT1, MDM2,
TMTC3, CEP290, H2AZ1, TPT1, GATAD2B, DTD2, H4C5, PPM1A, SGO1, RANBP3, RNF216, EP400, L1CAM, CELSR3, RAB37, EIF4B, CPLX2, CDC6, MOB4, GLRA1, DEPDC5, PPOX, RNF24, LSM14B, NDUFS2,
MIER2, BARHL1, CEP63, ANAPC13, RNF10, PARS2, OTUD5, H4C12, SNRPA, ACTMAP, PRR14L, ZNF414, FAM174C, TIGD4, ARFIP1, FBRS, HLTF, TKFC, DDB1, COXFA4, LRRC23, PPP2R5E, CTDSPL2, PPP3R1, LHFPL5,
FUS, SRRM2, CHGB, SMIM14, EPHA10, MIER1, ZNF280C, EIF4A1, H1-0, RNF130, NUB1, MRPL42, EIF3A, RFX3, SLC7A6OS, PRMT7, KDM3A, GORAB, PLCG1, ANKRD36, SLTM, BIRC2, GCFC2, DMXL2, EIF2S1,
ATP6V1D, PTPRS, GGPS1, ARID4B, VAMP2, BAZ1B, PSMD7, HEMK2, RBMX, PMVK, SNAP25, FBXO38, LEMD3, UQCC4, ZNF518A, TERF2IP, KARS1, L3HYPDH, JKAMP, OGA, NTSR2, HOXA4, HPCA, SRRM3, ABCC6,
PMS2, CTTN, AIMP2, EVI5, CDIP1, MAPK8IP2, SPOP, ANKRD36C, APOL2, UBA1, CD2BP2, ZSCAN30, USP36, SCRT1, CEP295, TMEM187, HCFC1, ESCO1, LARS1, NET1, PIGV, ECT2, CHRM4, ZFYVE27, PCNA,
USP9X, SLC39A3, DMTF1, NEURL2, CTSA, UCHL5, RO60, AFF4, KATNA1, THOC2, PPP1R3C, HEATR5B, GPATCH11, CYRIB, KCNK12, PET117, KAT14, AFF1, ZC3H3, ALCAM, ZBED8, EIF4ENIF1, HDAC2, SAYSD1, RPL31,
RBCK1, GNPDA2, ENOSF1, NOL7, RAB1B, WDR20, HSP90AA1, FDXR, SLC25A10, REPS1, HES6, RBM28, PAK4, ANAPC15, UBE2Q1, AATF, DEDD, STX16, H4C15, H4C14, KLF11, RFC1, CCNC, ZCCHC7, YWHAE,
LTV1, CIRBP, USP37, CNOT9, WDR62, THAP8, RNF5, PIK3R3, NPPB, AGPAT1, TMEM87A, MCM3, HES3, GANC, FPGS, KNTC1, HMGA1, CEP128, CCDC22, FAM168B, DHRS4L2, WARS2, PUM2, H4C3, MIER3,
WTAP, SOD2, NPM1, PHF20, RNF166, RABGGTA, CTU2, PTP4A2, WDR53, FBXO45, KAT5, UNC80, WDR36, SNRPB2, DNAJC11, AIP, SPRYD3, EXD1, CHP1, TPK1, SRP19, CHRNB2, CCDC92B, RNASEH1, AKAP10,
ABL1, WDR74, ENO1, PSMD3, TMX3, RNF40, CFAP119, CCDC102B, SKA1, PLEKHM3, PPM1B, TRIM44, TMEM38A, SMIM7, PRXL2B, SPMIP6, STK25, H4C11, C14orf119, ACIN1, VIRMA, TMEM50A, CD320, AARS2, TMEM242,
EOLA2, SCAF11, CYB5R4, ABCB6, KIAA0513, HDAC4, DDX1, NRSN1, HBQ1, CNTRL, C5, PCIF1, ODC1, TIGD1, PRRC2A, EIF4E2, RPL37A, DHDDS, PIAS4, GEMIN2, EPCAM, WAC, E2F6, ARL4A, VGF,
TM9SF1, SKA2, SAP130, PRR11, RAB4A, NDUFAF5, ESF1, APOA2, ZSWIM7, ZNF337, TTC19, LOC112694756, TMTC4, DHX9, MTREX, FAM227B, DTWD1, DHX29, UTP11, SCRT2, SLBP, COPS6, MRPL48, CASC3, SF3A2,
SCGN, PLEKHJ1, TMEM106B, TCFL5, PRKDC, MCM4, POLR3E, GRIA2, ARFGAP3, RMND5A, CFDP1, ZNF473, VRK3, ELOVL3, CACYBP, THUMPD2, PTPRN, EPM2A, CNPY3, SLC7A5, FAM133B, SCFD1, PEX3, ADAT2, NOC4L,
DDX51, ABCA3, ZNF280D, SNAPC1, PHF3, NSFL1C, MRTFB, ANKRD36B, SMARCC2, TNPO3, REXO5, HECTD1, ERI2, POLR2K, LUC7L, LAPTM4A, CCDC88A, RANBP2, MARCHF4, FAAH, NUP62, IL4I1, DHRS13, ATF5, BCL7B,
WDR35, SULT1A4, SULT1A3, IKZF3, EXOSC6, EML4, CDCA7, NUBP1, FBLL1, COMMD1, CCT4, CC2D1A, BRME1, BIRC6, BCL7C, ATIC, POLE4, DCP1A, ZNF451, MARCHF7, IPO7, ECHDC1, NEU4, ATRN, PRR3,
GNL1, CDK5RAP1, LRP2BP, HSP90AB1, G2E3, FANCL, DPY19L4, ANKRD37, VRK2, USP40, TPRKB, PIGF, CRIPT, CKLF-CMTM1, CKLF, YTHDC1, SMARCD2, NHLRC1, GTF3A, GEMIN7, COG7, RPL23, NT5DC1, MMP24, DNER,
ZNF461, TRMT11, HEATR5A, FITM2, CWC25, TRAPPC8, THOC3, THNSL1, NSA2, MSH5, GFM2, IFT38, CHEK1, TUBG1, TNFRSF21, RETREG3, MVD, HHIPL1, CCDC85C, USP4, SLC25A21, SEC61G, WDFY1, NUP50, IPO4,
HERC4, TASOR, PRDX1, MTHFD2, MED23, TTC9C, TMEM43, TENT4A, HNRNPUL2, CHCHD4, TMEM169, TAF7, RPL5, PSMF1, PECR, MRPL3, IRF9, EBAG9, ASNSD1, ASDURF, PGRMC2, NHEJ1, AP1G2, STX18, RBM12,
FAAP20, CPNE1, COA7, ZC3H6, SUPT3H, MRPS23, ITPRID2, CDK5RAP3, AP3S2, TINF2, POLDIP3, EDEM2, CDC16, TBC1D15, SLC25A13, MTF2, MRPL38, LIG3, DHX40, AP3S1, AFG2A, PRMT5, NUDT6, N4BP2, SUMO1,
NBPF1, FER, MED31, C17orf100, AJUBA, TAMM41, RPTOR, RNF13, RBL1, RAB3C, NUDT15, NPRL2, NOP14, GRK4, GINS1, CYB561D2, XRN2, PRKRA, PJVK, FOXRED2, C5orf24, ATAD2B, AKAP11, UCP2, ERLEC1,
EIF2B3, ASB3, TTC4, SNRPD1, SEC14L1, PMS1, ORMDL1, TSLIG3B, AAR2, ZFP1, TDP2, SOX12, SETD6, MRPL27, MLLT1, EME1, DHRS2, C4B_2, C4B, ACOT13, NAGK, MMAA, EFCAB13, ANKAR, ACYP2,
TSEN15, TRIP4, TCAIM, MYH7B, GSS, SEC23A, C10orf88, ACSL3, PRORP, PPP2R3C, USPL1, PNN, MBIP, HMGB1, PDHB, EPOP, CEBPZ, BANP, ZGPAT, RPL27, POLR2J3, ARFRP1, RPL37, MRPL21, IGHMBP2,
TOMM5, NME6, H3C2, RIOK2, FBXO4, CPQ, TMEM230, PTDSS1, MTERF3, GMCL1, FANCI, SNRPB, SLC25A36, PARK7, MIPOL1, VPS16, PCED1A, NOL10, DNAH14, CERS6, TMEM186, PMM2, ANO10, ABHD5, STT3B,
NANP, FAM149B1, ECD, EAPP, ZCCHC8, MST1, DPY30, LDHA, SGF29, KANSL3, CSNK2A1, UGGT1, PTPRA, UCKL1, RPL17-C18orf32, RPL17, PHOSPHO2, NAPB, CFAP210, ATP5F1E, ZNF184, RABL2B, C1orf53, SNX29
